microRNA set: box H/ACA RNA 3'-end processing (GO:0000495)
Species: Homo sapiens
Database: miEAA, GO Annotations indirect mature

microRNAs (11):
hsa-miR-8485, hsa-miR-557, hsa-miR-377-3p, hsa-miR-124-3p, hsa-miR-215-5p, hsa-miR-507, hsa-miR-521, hsa-miR-376a-2-5p, hsa-miR-192-5p, hsa-miR-16-5p, hsa-miR-935
